Organism: Drosophila melanogaster
Source: Gene Ontology annotations
Aspect: biological process
Evidence codes: NAS non-traceable author statement

Genes annotated directly (3):
- CtBP (C-terminal Binding Protein): involved in, NAS PMID:22426536
- Iswi (Imitation SWI): involved in, NAS PMID:22426536
- tou (toutatis): involved in, NAS PMID:22426536

Complexes and other annotated entities (2):
- ToRC chromatin remodelling complex: involved in, NAS PMID:22426536
- NoRC chromatin remodelling complex: involved in, NAS PMID:22426536

GO term: negative regulation of transcription elongation by RNA polymerase I
Any process that stops, prevents or reduces the frequency, rate or extent of transcription elongation mediated by RNA polymerase I.
Identifier: GO:2001208
Synonyms: negative regulation of RNA elongation from Pol I promoter; negative regulation of transcription elongation from RNA polymerase I promoter
Parent terms: is a negative regulation of transcription by RNA polymerase I; is a negative regulation of DNA-templated transcription, elongation; is a regulation of transcription elongation by RNA polymerase I
Regulates: negatively regulates transcription elongation by RNA polymerase I
